Organism: Homo sapiens
Source: Harmonizome dataset GeneRIF Biological Term Annotations
Set type: biological term
Association: gene-biological term associations from literature-supported statements describing functions of genes
Measurement: association by literature curation

Genes (10):
- ACYP1 (acylphosphatase 1)
- EPHX2 (epoxide hydrolase 2)
- USB1 (U6 snRNA biogenesis phosphodiesterase 1)
- ARRB2 (arrestin beta 2)
- FGF23 (fibroblast growth factor 23)
- TTPA (alpha tocopherol transfer protein)
- GCKR (glucokinase regulator)
- PTH (parathyroid hormone)
- CNR1 (cannabinoid receptor 1)
- MLKL (mixed lineage kinase domain like pseudokinase)

Set: phosphates
